Organism: Saccharomyces cerevisiae S288C
Source: Gene Ontology annotations
Aspect: biological process
Evidence codes: IBA biological aspect of ancestor; IDA direct assay; IEA electronic annotation; IGI genetic interaction; IMP mutant phenotype; IPI physical interaction

Genes annotated directly (11):
- SAM35 (SAM complex subunit SAM35): involved in, IMP PMID:15067005; IMP PMID:15205677; IMP PMID:18039934
- TOM5 (Tom5p): involved in, IDA PMID:20668160
- MDM10 (Mdm10p): involved in, IMP PMID:15239954; IMP PMID:20026336; IPI with TOM22 PMID:20026336; IBA; 1 more
- MIM1 (Mim1p): involved in, IMP PMID:15608614; IMP PMID:17974559
- TOM6 (Tom6p): involved in, IDA PMID:20668160
- MCO6 (Mco6p): involved in, IGI with MDM10 PMID:38377000; IMP PMID:38377000
- MDM12 (ERMES complex subunit MDM12): involved in, IMP PMID:17410204
- MMM1 (ERMES complex subunit MMM1): involved in, IMP PMID:17410204
- MIM2 (Mim2p): involved in, IGI with MIM1 PMID:22467864; IPI with MIM1 PMID:22467864; IEA
- UBC8 (E2 ubiquitin-conjugating protein UBC8): involved in, IMP PMID:36253107
- SAM37 (SAM complex subunit SAM37): involved in, IMP PMID:12891361; IMP PMID:18039934; IBA

GO term: mitochondrial outer membrane translocase complex assembly
The aggregation, arrangement and bonding together of a set of components to form a mitochondrial outer membrane translocase complex.
Identifier: GO:0070096
Synonyms: mitochondrion outer membrane translocase complex assembly; TOM complex assembly
Parent terms: is a protein-containing complex assembly; part of outer mitochondrial membrane organization
